Organism: Homo sapiens
Source: Alliance of Genome Resources disease annotations
Evidence codes: IAGP association of genotype and phenotype; IEA electronic annotation

Associated genes (5):
- ANOS1 (anosmin 1): implicated via orthology, IEA based on kal-1 (Cel)
- FGFR1 (fibroblast growth factor receptor 1): implicated, IAGP PMID:15845591; IAGP PMID:16764984; IAGP PMID:16882753
- NSMF (NMDA receptor synaptonuclear signaling and neuronal migration factor): implicated via orthology, IEA based on Nsmf (Mmu)
- SOX10 (SRY-box transcription factor 10): implicated via orthology, IEA based on Sox10 (Mmu) | implicated, IAGP PMID:23643381
- WDR11 (WD repeat domain 11): implicated via orthology, IEA based on Wdr11 (Mmu)

Further genes annotated to more specific terms (2):
- PROK2 (prokineticin 2)
- PROKR2 (prokineticin receptor 2)

Disease: Kallmann syndrome
A hypogonadotropic hypogonadism with a defective sense of smell (anosmia or hyposmia).
Identifier: DOID:3614
Synonyms: anosmic hypogonadism; anosmic hypogonadisms; anosmic idiopathic hypogonadotropic hypogonadism; De Morsier-Kallman's syndrome; dysplasia olfactogenitalis of De Morsier; familial hypogonadism with anosmia
Parent terms: is a hypogonadotropic hypogonadism; is a syndrome; is a genetic disease; is a 46, XY Disorders of Sex Development
Child terms with annotated genes: hypogonadotropic hypogonadism 4 with or without anosmia (1); hypogonadotropic hypogonadism 2 with or without anosmia (1); hypogonadotropic hypogonadism 3 with or without anosmia (1); hypogonadotropic hypogonadism 1 with or without anosmia (1)
